Organism: Mus musculus
Source: Gene Ontology annotations
Aspect: biological process
Evidence codes: IBA biological aspect of ancestor; IDA direct assay; IEA electronic annotation; IMP mutant phenotype; ISO sequence orthology; ISS sequence or structural similarity

Genes annotated directly (13):
- Rif1 (replication timing regulatory factor 1): involved in, IMP PMID:23306439; IMP PMID:23333305; IMP PMID:23333306
- Exosc3 (exosome component 3): acts upstream of or within, IMP PMID:21255825
- Mad2l2 (MAD2 mitotic arrest deficient-like 2): involved in, IEA; ISO
- Exosc6 (exosome component 6): acts upstream of or within, IMP PMID:21255825
- Kmt5c (lysine methyltransferase 5C): involved in, IMP PMID:28114273; IEA
- Shld1 (shieldin complex subunit 1): involved in, IBA; IEA; ISO
- Shld2 (shieldin complex subunit 2): involved in, IEA; ISO
- Hmces (5-hydroxymethylcytosine (hmC) binding, ES cell specific): involved in, IDA PMID:31806351
- Kmt5b (lysine methyltransferase 5B): involved in, IMP PMID:28114273; IEA
- Trp53bp1 (transformation related protein 53 binding protein 1): involved in, IMP PMID:15077110; IMP PMID:15159415; IEA; ISO
- Shld3 (shieldin complex subunit 3): involved in, IEA; ISO
- Paxip1 (PAX interacting (with transcription-activation domain) protein 1): involved in, IMP PMID:20671152
- Tfrc (transferrin receptor): involved in, ISS; IEA; ISO

Further genes annotated to more specific terms (18):
- Atad5 (ATPase family, AAA domain containing 5)
- Cd28 (CD28 antigen)
- Cd40 (CD40 antigen)
- Clcf1 (cardiotrophin-like cytokine factor 1)
- Ifng (interferon gamma)
- Il2 (interleukin 2)
- Il4 (interleukin 4)
- Mlh1 (mutL homolog 1)
- Msh2 (mutS homolog 2)
- Nsd2 (nuclear receptor binding SET domain protein 2)
- Pagr1a (PAXIP1 associated glutamate rich protein 1A)
- Pms2 (PMS1 homolog2, mismatch repair system component)
- Ptprc (protein tyrosine phosphatase receptor type C)
- Stat6 (signal transducer and activator of transcription 6)
- Tbx21 (T-box 21)
- Tgfb1 (transforming growth factor, beta 1)
- Tnfsf13 (tumor necrosis factor (ligand) superfamily, member 13)
- Tnfsf4 (tumor necrosis factor (ligand) superfamily, member 4)

GO term: positive regulation of isotype switching
Any process that activates or increases the frequency, rate or extent of isotype switching.
Identifier: GO:0045830
Synonyms: positive regulation of class switch recombination; positive regulation of class switching; positive regulation of isotype switch recombination; up regulation of isotype switching; up-regulation of isotype switching; upregulation of isotype switching
Parent terms: is a positive regulation of immunoglobulin production; is a positive regulation of immunoglobulin mediated immune response; is a regulation of isotype switching; is a positive regulation of DNA recombination; is a positive regulation of B cell activation; is a positive regulation of developmental process
Regulates: positively regulates isotype switching
Child terms with annotated genes: positive regulation of isotype switching to IgE isotypes (4); positive regulation of isotype switching to IgA isotypes (6); positive regulation of isotype switching to IgG isotypes (13)
